RPL6 (Homo sapiens): relations recorded in MSigDB transcription factor motif sets

RPL6 has its expression controlled by ELK1; ETS1; GABPB1.